Organism: Mus musculus (genes given as human orthologs)
Source: Harmonizome dataset MPO Gene-Phenotype Associations
Set type: phenotype
Association: gene-phenotype associations from phenotyping studies of knockout mice
Measurement: association by various assays depending on phenotype

Genes (20):
ALX1 BMPER CHRD DLX5 DLX6 ECE1 EDNRA FGFR1 FOXC2 FOXI3 HMX1 HOXA2 MN1 POU3F3 PRRX1 RARA RSPO2 SCUBE1 SIX1 TWIST1

Gene list: abnormal squamosal bone morphology
any structural anomaly of the thin, plate-like part of the temporal bone (Mammalian Phenotype Ontology, MP_0004423)
Link: http://www.informatics.jax.org/searches/Phat.cgi?id=MP:0004423
